# Senile cardiac amyloidosis

Organism: Homo sapiens
Source: Enrichr library DisGeNET
Set type: genes associated with a disease
Resource: https://www.disgenet.org

Genes (12):
- APOA1 (apolipoprotein A1)
- CTSE (cathepsin E)
- DPYD (dihydropyrimidine dehydrogenase)
- GSN (gelsolin)
- HTT (huntingtin)
- MIR155 (microRNA 155)
- MIR29A (microRNA 29a)
- NPPB (natriuretic peptide B)
- PPP1R1A (protein phosphatase 1 regulatory inhibitor subunit 1A)
- RBP4 (retinol binding protein 4)
- TTR (transthyretin)
- VEGFA (vascular endothelial growth factor A)
